Organism: Mus musculus
Source: Enrichr library MGI Mammalian Phenotype Level 4 2024
Set type: genes associated with a phenotype
Resource: http://www.informatics.jax.org/

Genes (12):
Hoxa2, Hnrnpa1, Dpp9, Met, Edn1, Hoxa3, Pomgnt1, Cacna1s, Stac3, Pax3, Capn6, Dlx5

Gene set: Abnormal Tongue Muscle Morphology MP:0004136
